Organism: Bos taurus
Source: Gene Ontology annotations
Aspect: molecular function
Evidence codes: IEA electronic annotation

Genes annotated directly (1):
- UAP1: enables, IEA

GO term: protein serine pyrophosphorylase activity
Catalysis of the reaction: protein phospho-serine + inositol 5-triphosphate pentakisphosphate = protein diphospho-serine + inositol 5-diphosphate pentakisphosphate.
Identifier: GO:0141090
Parent terms: is a phosphotransferase activity, phosphate group as acceptor
